pulmonary fibrosis
Xenopus laevis, Alliance of Genome Resources disease annotations

An interstitial lung disease that is characterized by destruction, scarring, and thickening of the interstitial lung tissues and progressive pulmonary function loss in a restrictive pattern, has symptom progressive shortness of breath, fatigue, and chronic cough, possibly has material basis in exposure to certain chemicals, autoimmune conditions, and radiation. It can be caused by inhaling hazardous chemicals, certain diseases, medication and genetics or unknown causes.

Identifier: DOID:3770
Synonyms: fibrosing alveolitides; Fibrosing Alveolitis; fibrosis of lung; pulmonary fibroses
Parent terms: is a interstitial lung disease; is a Fibrosis
Child terms with annotated genes: idiopathic pulmonary fibrosis (51)
Evidence codes: IEA electronic annotation

Associated genes (52):
- alox5.L (arachidonate 5-lipoxygenase L homeolog): marker via orthology, IEA based on ALOX5 (Hsa)
- alox5.S (arachidonate 5-lipoxygenase S homeolog): marker via orthology, IEA based on ALOX5 (Hsa)
- ap3b1.L (adaptor related protein complex 3 subunit beta 1 L homeolog): implicated via orthology, IEA based on AP3B1 (Hsa)
- bdnf.L (brain-derived neurotrophic factor L homeolog): marker via orthology, IEA based on BDNF (Hsa)
- bdnf.S (brain-derived neurotrophic factor S homeolog): marker via orthology, IEA based on BDNF (Hsa)
- cat.2.L (catalase, gene 2 L homeolog): marker via orthology, IEA based on CAT (Hsa)
- cat.2.S (catalase, gene 2 S homeolog): marker via orthology, IEA based on CAT (Hsa)
- cat.3.L (catalase, gene 3 L homeolog): marker via orthology, IEA based on CAT (Hsa)
- cat.3.S (catalase, gene 3 S homeolog): marker via orthology, IEA based on CAT (Hsa)
- cat.L (catalase, gene 1 L homeolog): marker via orthology, IEA based on CAT (Hsa)
- cdh1.L (cadherin 1, type 1 L homeolog): marker via orthology, IEA based on CDH1 (Hsa)
- cdh1.S (cadherin 1, type 1 S homeolog): marker via orthology, IEA based on CDH1 (Hsa)
- chit1.S (chitinase 1 (chitotriosidase) S homeolog): implicated via orthology, IEA based on CHIT1 (Hsa)
- chrm3.L (cholinergic receptor, muscarinic 3 L homeolog): implicated via orthology, IEA based on CHRM3 (Hsa)
- cxcl8a.L (C-X-C motif chemokine ligand 8a gene 1 L homeolog): implicated via orthology, IEA based on CXCL8 (Hsa)
- cxcl8a.S (C-X-C motif chemokine ligand 8a gene 1 S homeolog): implicated via orthology, IEA based on CXCL8 (Hsa)
- dnm1l.L (dynamin 1-like L homeolog): marker via orthology, IEA based on DNM1L (Hsa)
- dnm1l.S (dynamin 1-like S homeolog): marker via orthology, IEA based on DNM1L (Hsa)
- edn1.L (endothelin 1 L homeolog): marker via orthology, IEA based on EDN1 (Hsa)
- edn1.S (endothelin 1 S homeolog): marker via orthology, IEA based on EDN1 (Hsa)
- egr1.L (early growth response 1 L homeolog): marker via orthology, IEA based on EGR1 (Hsa)
- egr1.S (early growth response 1 S homeolog): marker via orthology, IEA based on EGR1 (Hsa)
- gstp1.L (glutathione S-transferase pi 1 L homeolog): marker via orthology, IEA based on GSTP1 (Hsa)
- hgf.L (hepatocyte growth factor L homeolog): marker via orthology, IEA based on HGF (Hsa)
- hgf.S (hepatocyte growth factor S homeolog): marker via orthology, IEA based on HGF (Hsa)
- igfbp5.L (insulin like growth factor binding protein 5 L homeolog): marker via orthology, IEA based on IGFBP5 (Hsa)
- igfbp5.S (insulin like growth factor binding protein 5 S homeolog): marker via orthology, IEA based on IGFBP5 (Hsa)
- il18.L (interleukin 18 gene 1 L homeolog): marker via orthology, IEA based on IL18 (Hsa)
- il18.S (interleukin 18 gene 1 S homeolog): marker via orthology, IEA based on IL18 (Hsa)
- il18r1.L (interleukin 18 receptor 1, gene 1 L homeolog): marker via orthology, IEA based on IL18R1 (Hsa)
- mbl2.L (mannose binding lectin 2 L homeolog): implicated via orthology, IEA based on MBL2 (Hsa)
- ngf.L (nerve growth factor L homeolog): marker via orthology, IEA based on NGF (Hsa)
- ngf.S (nerve growth factor S homeolog): marker via orthology, IEA based on NGF (Hsa)
- ptgs2.L (prostaglandin-endoperoxide synthase 2 L homeolog): implicated via orthology, IEA based on PTGS2 (Hsa)
- ptgs2.S (prostaglandin-endoperoxide synthase 2S homeolog): implicated via orthology, IEA based on PTGS2 (Hsa)
- serpine1.L (serpin peptidase inhibitor, clade E (nexin, plasminogen activator inhibitor type 1), member 1 L homeolog): implicated via orthology, IEA based on SERPINE1 (Hsa)
- serpine1.S (serpin peptidase inhibitor, clade E (nexin, plasminogen activator inhibitor type 1), member 1 S homeolog): implicated via orthology, IEA based on SERPINE1 (Hsa)
- sftpa1.L (surfactant protein A1 L homeolog): marker via orthology, IEA based on SFTPA1 (Hsa) | implicated via orthology, IEA based on SFTPA1 (Hsa)
- sftpb.L (surfactant, pulmonary-associated protein B L homeolog): implicated via orthology, IEA based on SFTPB (Hsa)
- sftpb.S (surfactant, pulmonary-associated protein B S homeolog): implicated via orthology, IEA based on SFTPB (Hsa)
- sftpc.L (surfactant, pulmonary-associated protein C L homeolog): implicated via orthology, IEA based on SFTPC (Hsa)
- sftpc.S (surfactant, pulmonary-associated protein C S homeolog): implicated via orthology, IEA based on SFTPC (Hsa)
- tgfa.L (transforming growth factor alpha L homeolog): implicated via orthology, IEA based on TGFA (Hsa)
- tgfa.S (transforming growth factor alpha S homeolog): implicated via orthology, IEA based on TGFA (Hsa)
- tgfb1.L (transforming growth factor beta 1 L homeolog): implicated via orthology, IEA based on TGFB1 (Hsa)
- tgfb1.S (transforming growth factor beta 1 S homeolog): implicated via orthology, IEA based on TGFB1 (Hsa)
- tlr9.L (toll like receptor 9 L homeolog): marker via orthology, IEA based on TLR9 (Hsa)
- tnf.L (tumor necrosis factor L homeolog): implicated via orthology, IEA based on TNF (Hsa)
- tnf.S (tumor necrosis factor S homeolog): implicated via orthology, IEA based on TNF (Hsa)
- top2a.L (DNA topoisomerase II alpha L homeolog): implicated via orthology, IEA based on TOP2A (Hsa)
- twist1.L (twist family bHLH transcription factor 1 L homeolog): marker via orthology, IEA based on TWIST1 (Hsa)
- twist1.S (twist family bHLH transcription factor 1 S homeolog): marker via orthology, IEA based on TWIST1 (Hsa)

Further genes annotated to more specific terms (48):
- akt1.L (AKT serine/threonine kinase 1 L homeolog)
- akt1.S (AKT serine/threonine kinase 1 S homeolog)
- apoa1.L (apolipoprotein A-I L homeolog)
- apoa1.S (apolipoprotein A-I S homeolog)
- brd4.L (bromodomain containing 4 L homeolog)
- brd4.S (bromodomain containing 4 S homeolog)
- cflar.L (CASP8 and FADD like apoptosis regulator L homeolog)
- cflar.S (CASP8 and FADD like apoptosis regulator S homeolog)
- cxcl14.L (chemokine (C-X-C motif) ligand 14 L homeolog)
- ddr1.L (discoidin domain receptor tyrosine kinase 1 L homeolog)
- ddr1.S (discoidin domain receptor tyrosine kinase 1 S homeolog)
- ehmt2.L (euchromatic histone-lysine N-methyltransferase 2 L homeolog)
- ep300.L (E1A binding protein p300 L homeolog)
- ep300.S (E1A binding protein p300 S homeolog)
- f3.L (coagulation factor III (thromboplastin, tissue factor) L homeolog)
- f3.S (coagulation factor III (thromboplastin, tissue factor) S homeolog)
- fgfr2.L (fibroblast growth factor receptor 2 L homeolog)
- fgfr2.S (fibroblast growth factor receptor 2 S homeolog)
- hba1.L (hemoglobin subunit alpha 1 L homeolog)
- hba1.S (hemoglobin subunit alpha 1 S homeolog)
- hba2.L (hemoglobin subunit alpha 2 L homeolog)
- hba2.S (hemoglobin subunit alpha 2 S homeolog)
- hspa1a.L (heat shock protein family A (Hsp70) member 1A L homeolog)
- hspa1a.S (heat shock protein family A (Hsp70) member 1A S homeolog)
- hspa1l.S (heat shock protein family A (Hsp70) member 1 like S homeolog)
- mapt.L (microtubule associated protein tau L homeolog)
- mapt.S (microtubule associated protein tau S homeolog)
- mmp1.L (matrix metallopeptidase 1 L homeolog)
- mmp1.S (matrix metallopeptidase 1 S homeolog)
- mmp3.L (matrix metallopeptidase 3 L homeolog)
- ntrk2.L (neurotrophic receptor tyrosine kinase 2 L homeolog)
- ntrk2.S (neurotrophic receptor tyrosine kinase 2 S homeolog)
- parp1.L (poly(ADP-ribose) polymerase 1 L homeolog)
- rora.L (RAR related orphan receptor A L homeolog)
- rora.S (RAR related orphan receptor A S homeolog)
- serpine2.L (serpin peptidase inhibitor, clade E (nexin, plasminogen activator inhibitor type 1), member 2 L homeolog)
- serpine2.S (serpin peptidase inhibitor, clade E (nexin, plasminogen activator inhibitor type 1), member 2 S homeolog)
- setd2.L (SET domain containing 2 L homeolog)
- setd2.S (SET domain containing 2 S homeolog)
- slc40a1.L (solute carrier family 40 (iron-regulated transporter), member 1 L homeolog)
- slc40a1.S (solute carrier family 40 (iron-regulated transporter), member 1 S homeolog)
- smad2.L (SMAD family member 2 L homeolog)
- smad2.S (SMAD family member 2 S homeolog)
- smad6.2.L (SMAD family member 6, gene 2 L homeolog)
- smad6.L (SMAD family member 6 L homeolog)
- smad6.S (SMAD family member 6 S homeolog)
- stat3.L (signal transducer and activator of transcription 3 gene 1 L homeolog)
- tert.L (telomerase reverse transcriptase L homeolog)
